Organism: Homo sapiens
Source: Probes & Drugs

Targets (6):
- F10 (coagulation factor X): biochemical pActivity 4.51
- F2 (coagulation factor II, thrombin): biochemical pActivity 4.64
- PLAT (plasminogen activator, tissue type): biochemical pActivity 4.21
- PLAU (plasminogen activator, urokinase): biochemical pActivity 6.72
- PLG (plasminogen): biochemical pActivity 5.57
- PRSS1 (serine protease 1): biochemical pActivity 5.0

Compound: PD005857
